Pathway: purine metabolic pathway
Species: Homo sapiens
Database: Rat Genome Database Pathway Ontology annotations
Description: Those metabolic reactions involved in the synthesis, utilization and/or degradation of purines. Purines consist of a pyrimidine ring fused to an imidazole ring. The nucleobases adenine and guanine in DNA are purines.
Identifier: PW:0000031
Parent terms: is a nucleotide metabolic pathway
Child terms with annotated genes: purine biosynthetic pathway (20)
Evidence codes: EXP inferred from experiment; IEA electronic annotation

Genes annotated directly (2):
- ATAD1 (ATPase family AAA domain containing 1): EXP from SMPDB
- TXN (thioredoxin): EXP from SMPDB

Genes annotated directly: EXP from SMPDB; IEA from KEGG (35):
- ADA (adenosine deaminase)
- ADCY10 (adenylate cyclase 10)
- ADSL (adenylosuccinate lyase)
- ADSS2 (adenylosuccinate synthase 2)
- AK1 (adenylate kinase 1)
- AMPD1 (adenosine monophosphate deaminase 1)
- APRT (adenine phosphoribosyltransferase)
- ATIC (5-aminoimidazole-4-carboxamide ribonucleotide formyltransferase/IMP cyclohydrolase)
- DGUOK (deoxyguanosine kinase)
- ENTPD5 (ectonucleoside triphosphate diphosphohydrolase 5)
- ENTPD8 (ectonucleoside triphosphate diphosphohydrolase 8)
- GART (phosphoribosylglycinamide formyltransferase, phosphoribosylglycinamide synthetase, phosphoribosylaminoimidazole synthetase)
- GDA (guanine deaminase)
- GMPR (guanosine monophosphate reductase)
- GMPS (guanosine monophosphate synthase)
- GUCY1A2 (guanylate cyclase 1 soluble subunit alpha 2)
- GUCY1B1 (guanylate cyclase 1 soluble subunit beta 1)
- GUK1 (guanylate kinase 1)
- HPRT1 (hypoxanthine phosphoribosyltransferase 1)
- IMPDH1 (inosine monophosphate dehydrogenase 1)
- ITPA (inosine triphosphatase)
- NME6 (NME/NM23 nucleoside diphosphate kinase 6)
- NT5C2 (5'-nucleotidase, cytosolic II)
- NUDT2 (nudix hydrolase 2)
- NUDT5 (nudix hydrolase 5)
- PAICS (phosphoribosylaminoimidazole carboxylase and phosphoribosylaminoimidazolesuccinocarboxamide synthase)
- PDE10A (phosphodiesterase 10A)
- PDE4D (phosphodiesterase 4D)
- PFAS (phosphoribosylformylglycinamidine synthase)
- PNP (purine nucleoside phosphorylase)
- PPAT (phosphoribosyl pyrophosphate amidotransferase)
- PRPS1L1 (phosphoribosyl pyrophosphate synthetase 1 like 1)
- RRM1 (ribonucleotide reductase catalytic subunit M1)
- RRM2 (ribonucleotide reductase regulatory subunit M2)
- XDH (xanthine dehydrogenase)

Genes annotated directly: IEA from KEGG (126):
ADCY1, ADCY2, ADCY3, ADCY4, ADCY5, ADCY6, ADCY7, ADCY8, ADCY9, ADK, ADSS1, AK2, AK4, AK5, AK7, ALLC, AMPD2, AMPD3, CANT1, DCK, ENPP1, ENPP3, ENTPD1, ENTPD2, ENTPD3,
ENTPD4, ENTPD6, FHIT, GMPR2, GUCY1A1, GUCY2C, GUCY2D, GUCY2F, IMPDH2, NME1, NME1-NME2, NME2, NME3, NME4, NME5, NME7, NPR1, NPR2, NT5C, NT5C1A, NT5C1B, NT5C3A, NT5E, NT5M, NTPCR,
NUDT9, PAPSS1, PAPSS2, PDE11A, PDE1A, PDE1B, PDE1C, PDE2A, PDE3A, PDE3B, PDE4A, PDE4B, PDE4C, PDE5A, PDE6A, PDE6B, PDE6C, PDE6D, PDE6G, PDE6H, PDE7A, PDE7B, PDE8A, PDE8B, PDE9A,
PGM1, PGM2, PKLR, PNPT1, POLA1, POLA2, POLD1, POLD2, POLD3, POLD4, POLE, POLE2, POLE3, POLE4, POLR1A, POLR1B, POLR1C, POLR1D, POLR1E, POLR1H, POLR2A, POLR2B, POLR2C, POLR2D, POLR2E,
POLR2F, POLR2G, POLR2H, POLR2I, POLR2J, POLR2J2, POLR2J3, POLR2K, POLR2L, POLR3A, POLR3B, POLR3C, POLR3D, POLR3E, POLR3F, POLR3G, POLR3GL, POLR3H, POLR3K, PRIM1, PRIM2, PRPS1, PRPS2, PRUNE1, RRM2B,
URAD

Further genes annotated to more specific terms (2):
AK3, TAF9
